# Isolated growth hormone deficiency type 1B

Organism: Homo sapiens
Source: Enrichr library Rare Diseases AutoRIF Gene Lists
Set type: genes associated with a disease
Resource: https://amp.pharm.mssm.edu/geneshot/

Genes (13):
- GH1 (growth hormone 1)
- GHRH (growth hormone releasing hormone)
- GHRHR (growth hormone releasing hormone receptor)
- GNAS (GNAS complex locus)
- HESX1 (HESX homeobox 1)
- IGF1 (insulin like growth factor 1)
- IGHD (immunoglobulin heavy constant delta)
- LHX3 (LIM homeobox 3)
- LHX4 (LIM homeobox 4)
- POU1F1 (POU class 1 homeobox 1)
- PROP1 (PROP paired-like homeobox 1)
- PTH (parathyroid hormone)
- STX16 (syntaxin 16)
